# postsynaptic dense core vesicle exocytosis (GO:0150038)

Organism: Mus musculus
Source: miEAA, GO Annotations indirect mature

microRNAs (2):
mmu-miR-149-5p, mmu-miR-7b-5p
